Disease: Ehlers-Danlos syndrome classic-like 1
Species: Homo sapiens
Database: Rat Genome Database disease ontology annotations
Description: An Ehlers-Danlos syndrome that is characterized by hyperextensible skin, hypermobile joints, and tissue fragility and that has material basis in omozygous or heterozygous mutation in the tenascin-XB gene (TNXB) on chromosome 6p21.
Identifier: DOID:0080731
Synonyms: EDSCLL; EDS due to TNX deficiency; Ehlers-Danlos-like syndrome due to tenascin-X deficiency; Ehlers-Danlos syndrome caused by tenascin-X deficiency; Ehlers-Danlos syndrome, classic-like; Ehlers-Danlos syndrome due to tenascin-X deficiency
Parent terms: is a autosomal recessive disease; is a Ehlers-Danlos syndrome
Evidence codes: EXP inferred from experiment; IAGP association of genotype and phenotype

Genes annotated directly (1):
- TNXB (tenascin XB): EXP from CTD; IAGP from ClinVar; IAGP from OMIM; 7 more
